# PMC2888582__F6

Organism: Homo sapiens
Source: Harmonizome dataset PFOCR Pathway Figure Associations 2024
Set type: pathway
Association: protein-pathway associations extracted from figures in published literature
Measurement: association by literature curation

Proteomics-Based Systems Biology Modeling of Bovine Germinal Vesicle Stage Oocyte and Cumulus Cell Interaction (Pathway Figure Optical Character Recognition, )

Genes (46):
CALR, BCAP31, ITGA2, RAB21, VTN, ANXA1, APOH, LRPAP1, SMAD2, VDAC3, POSTN, TFRC, C3, GNPNAT1, RHOA, EGFR, CFL2, ACTN4, ACTA2, PNN, MYL12A, DPYSL2, VCAM1, GNG5, PROX2,
ACR, HSPG2, VANGL1, ALOX12, VIM, GDF9, CTNNB1, CD9, TPM3, CCND1, TPM2, ITGAV, HIF1A, ACTR3, JUP, YWHAB, PRSS3, GNB1, IGF2R, EPHA2, ITGB2

Study: PMC2888582
Link: https://pfocr.wikipathways.org/figures/PMC2888582__F6.html
